Organism: Gallus gallus
Source: Gene Ontology annotations
Aspect: cellular component
Evidence codes: IEA electronic annotation

Genes annotated directly (3):
- RUNX1: part of, IEA
- RUNX2: part of, IEA
- RUNX3: part of, IEA

GO term: core-binding factor complex
A heterodimeric transcription factor complex that contains an alpha subunit (Runx1, Runx2 or Runx3 in human) that binds DNA and a non-DNA-binding beta subunit (CBFbeta), and binds to a consensus sequence 5'-YGYGGTY-3' found in several enhancers and promoters; the beta subunit enhances the DNA binding of the alpha subunit.
Identifier: GO:0016513
Synonyms: CBF complex
Parent terms: is a RNA polymerase II transcription regulator complex
